ZNF213 (zinc finger protein 213)
Homo sapiens, ChEA3 tissue library, pancreas

Content: genes co-expressed with the factor in samples of this tissue

Co-expressed genes (300):
TBC1D10B, AXIN1, ZNF205, RFX1, MAP3K11, ZNF598, WDR24, REXO1, CIC, ZNF865, FBRS, XAB2, PRR12, CLCN7, CAPN15, POLRMT, BRAT1, RAB40C, E4F1, RNPEPL1, ZBTB7B, CACTIN, NAA60, FLYWCH1, BRF1,
CCDC9, MVP, HGS, KMT2B, HSF1, SCAF1, ATG2A, DGKZ, MNT, BCAR1, STRN4, PKD1P6, CAPN10, FZR1, CTDSP1, NR1H2, CASKIN2, UBALD1, PLEKHH3, AGAP3, DVL1, SF3A2, PIGQ, PACS2, CSNK1G2,
MGRN1, OGFR, DGKQ, WDR81, NCOR2, BICRA, ERF, CTBP1, ZNF646, ABHD17A, TBL3, FAAP100, SIX5, MED25, ZNF707, TRIM11, LRFN4, PIP5K1C, LMF2, LZTS2, BTBD2, NUMA1, EPN1, SCRIB, TRMT61A,
ZGPAT, GRK2, RNF31, MAP2K7, OSBPL5, TNRC18, DMWD, DHX34, SETD1A, RPUSD1, ALDH16A1, ZBTB7A, ZNF574, RHOT2, RP11-1212A22.1, DDX51, PPP1R12C, NELFB, ATP13A2, INTS1, TSC2, SAMD10, DUS1L, LRRC14, PHRF1,
CDIPT, CEP170B, PNPLA2, EVI5L, MARK2, STK11, MAP1S, SLC2A4RG, TRABD, AP5Z1, C1orf159, MED15, MBD3, ANAPC2, CNOT12, RABEP2, PLXNB2, CPTP, PTPN23, CARD10, ZNF335, NFKB2, PKP3, KLHL26, PWWP2B,
PML, SHARPIN, SH3GL1, SIRT7, SPNS1, WDR90, MIGA2, INPP5E, FKBP8, GSDMD, ZNF316, AP2A1, PGAP6, SSH3, ESRRA, RHBDF1, TRAF7, ATP13A1, EML3, EME2, SBNO2, PFKL, INTS11, C19orf47, TRIM47,
FHIP1B, ZYX, TSNARE1, SLX1A, ARHGDIA, GNA11, PKD1P1, TUT1, ZNF526, NDOR1, ZDHHC8, ZFP41, FBXW5, TPRN, ZNF282, UNKL, CIAO3, PPP6R1, TMCO4, RFNG, UCKL1, FBXL19, NIBAN2, SLC26A1, TRIOBP,
ATXN2L, DCAF15, EGLN2, MAU2, MTG2, DPP9, PKN1, SH2B1, MIER2, LIPE, TAOK2, RAVER1, SPSB3, ELMO3, ZNF500, SLC12A9, LIME1, AP5B1, IL17RC, ABTB1, FASTK, PRKD2, ZNF687, TEPSIN, POLM,
RAB43, TECPR1, SCAMP4, ZNF517, NRBP2, GLIS2, ANKMY1, RNF126, TMEM259, FBXL8, FAM3A, MED16, FBXL18, NCLN, ANKRD9, ZNF768, CRTC2, MTA1, APBA3, SBF1, ZFTRAF1, VPS51, SETD1B, MROH1, GTF2IRD1,
TBC1D17, SACK1H, UNC93B1, AMDHD2, DENND4B, ARHGAP39, FBXO46, RAI1, ZNF276, TELO2, TRMT2A, PPP1R37, ZNF444, CEP131, AHDC1, ZMIZ2, FCSK, TRAPPC14, SGSH, SAMD1, ZC3H3, FIZ1, SLC39A13, TTC7A, ZNF579,
RHBDF2, SNAPC4, ZNF628, ADAM15, SART1, FRS3, HDAC10, SIPA1, SHROOM1, D2HGDH, NOC4L, LRRC56, LTBR, CORO1B, PIDD1, RPS6KA4, PLD2, TKFC, SIRT6, COQ8B, FBXL6, AP3D1, RARA, PKD1, PITPNM1,
ARHGEF16, ARHGEF1, SRC, MIB2, SIGIRR, MIIP, SYMPK, HDAC7, NELFA, TRADD, PPAN-P2RY11, CENPB, SLC10A3, SPATA2L, BOK, ATN1, SLC8B1, NAPRT, NUBP2, CLASRP, DGAT1, XRCC3, STXBP2, MAPK8IP3, TESK1
